# Rab family mediated signaling pathway

Organism: Rattus norvegicus
Source: Rat Genome Database Pathway Ontology annotations
Evidence codes: IMP mutant phenotype; ISO sequence orthology; TAS traceable author statement

Rab family mediated signaling pathways are involved in the regulation of intracellular vesicle trafficking. More than 60 Rab members bind to specific effectors to regulate all aspects of vesicular trafficking - from formation and transport of vesicles, to tethering and fusion with target membranes. Of note is that cytoskeletal rearrangements such as actin remodeling, a process regulated by the Rho family, have a role to play in vesicular trafficking.

Genes annotated directly (28):
- Cfl1 (cofilin 1): IMP PMID:20739464
- Rab8b (RAB8B, member RAS oncogene family): ISO PMID:18570632
- Tbc1d4 (TBC1 domain family, member 4): ISO PMID:17629673; ISO PMID:18171431; ISO PMID:18570632
- Arpc3 (actin related protein 2/3 complex, subunit 3): ISO PMID:20739464
- Gdi2 (GDP dissociation inhibitor 2): TAS PMID:8188702
- Limk1 (LIM domain kinase 1): IMP PMID:20739464
- Dennd4a (DENN domain containing 4A): ISO PMID:24598362
- Rab5a (RAB5A, member RAS oncogene family): ISO PMID:17629673; ISO PMID:18171431
- Rab3ip (RAB3A interacting protein): ISO PMID:24598362
- Rab14 (RAB14, member RAS oncogene family): ISO PMID:17629673; ISO PMID:18171431; ISO PMID:18570632
- Tbc1d1 (TBC1 domain family member 1): TAS PMID:24598362
- Arpc4 (actin related protein 2/3 complex, subunit 4): ISO PMID:20739464
- Rab13 (RAB13, member RAS oncogene family): TAS PMID:24598362
- Rab11a (RAB11a, member RAS oncogene family): ISO PMID:17629673; ISO PMID:18171431; ISO PMID:18570632
- Dennd4c (DENN domain containing 4C): ISO PMID:24598362
- Rab10 (RAB10, member RAS oncogene family): ISO PMID:17629673; ISO PMID:18171431; ISO PMID:18570632; 1 more
- Actr3 (actin related protein 3): IMP PMID:20739464
- Dennd1c (DENN domain containing 1C): ISO PMID:24598362
- Rab4a (RAB4A, member RAS oncogene family): ISO PMID:17629673; ISO PMID:18171431; ISO PMID:18570632
- Ssh1 (slingshot protein phosphatase 1): IMP PMID:20739464
- Rab8a (RAB8A, member RAS oncogene family): ISO PMID:17629673; ISO PMID:18171431; ISO PMID:18570632
- Arpc2 (actin related protein 2/3 complex, subunit 2): IMP PMID:20739464
- Arpc5 (actin related protein 2/3 complex, subunit 5): ISO PMID:20739464
- Rab2a (RAB2A, member RAS oncogene family): ISO PMID:17629673; ISO PMID:18171431; ISO PMID:18570632
- Actr2 (actin related protein 2): IMP PMID:20739464
- Dennd4b (DENN domain containing 4B): ISO PMID:24598362
- Arpc1a (actin related protein 2/3 complex, subunit 1A): ISO PMID:20739464
- Arpc1b (actin related protein 2/3 complex, subunit 1B): ISO PMID:20739464

Identifier: PW:0000159
Parent terms: is a Ras superfamily mediated signaling pathway
